Compound: TOSYL-L-LYSINE CHLOROMETHYL KETONE
Species: Homo sapiens
Database: DGIdb

Targets (4):
- USP1 (ubiquitin specific peptidase 1): DTC
- NFKB1 (nuclear factor kappa B subunit 1): DTC
- EHMT2 (euchromatic histone lysine methyltransferase 2): DTC
- ARSA (arylsulfatase A): DTC
